microRNA set: CTD-2554C21.2
Species: Homo sapiens
Database: miEAA, NPInter mature

microRNAs (2):
hsa-miR-874-3p hsa-miR-877-3p
